Organism: Homo sapiens
Source: ChEA3 tissue library, prostate
Content: genes co-expressed with the factor in samples of this tissue

Co-expressed genes (300):
SCNN1D, GJA4, RSPO1, FAM229A, OXCT2, BMP8A, CHD5, GABRD, SYT6, RP4-740C4.5, ZBTB17, DCDC2B, FAM167B, TSSK3, SLC45A1, MKNK1, CIROZ, AKR7A3, C1QTNF12, GIPC2, C1orf159, TFAP2E, CALML6, SMIM1, CCDC17,
CCDC163, RP11-490K7.4, ARMH1, TAFA3, ATXN7L2, ST6GALNAC3, SLC66A1, ST3GAL3, CORT, FAAHP1, WNT4, MIIP, DISP3, RP11-767N6.2, EVA1B, TRIM62, CPLANE2, TEX38, HES5, PLEKHN1, MIB2, SPATA1, INTS11, CELA2B, NPPA,
CELA2A, TAS1R1, CCDC24, ZSWIM5, EXTL1, COL24A1, PLPPR4, KIF17, TNNI3K, CNKSR1, PRDM16, TLCD4-RWDD3, TAL1, TNFRSF14, UBL4B, LURAP1, SPAG17, FBXO44, FAM110D, PLA2G5, MDS2, RP11-184I16.3, SLC30A2, PGAM1P11, PERM1,
BEND5, ELOCP19, RP5-1115A15.2, RP4-654C18.1, MTMR9LP, RP11-345P4.6, RP11-5P18.1, HSPE1P27, DIRAS3, ANO7L1, FTH1P1, ZFP69, RP11-475E11.9, GPR3, BMP8B, DYNLT5, DYNLT4, RP5-882O7.1, SLC35E2A, CDCP2, RP5-1052I5.2, RP11-58A11.2, BTBD6P1, NPHP4, RP4-635E18.9,
DMBX1, GFI1, DLGAP3, MPL, SLC5A9, RP4-730K3.3, RP11-496H15.2, CPLX4, AKR7L, RP11-132G19.3, RP4-657E11.10, RHCE, VDAC2P3, IFNLR1, WRAP73, CLCN3P1, UBE2V2P3, RP1-134O19.3, TIE1, SNTG1, AMIGO1, RPS15AP10, TEKT2, RNF220, SLC25A34,
TMIGD3, ACAP3, CARM1LP, CFAP276, CC2D1B, UNC45B, LDLRAP1, RP11-426L16.10, ARHGEF10L, ZMYND12, MASP2, CROCC, PPM1J, TBX15, SYPL2, HES4, PRKCZ, ADORA3, RP4-631H13.6, RP11-487E1.2, HSD3B2, RP4-713B5.2, KCNA3, MSH4, PANK4,
ZNF362, CD101, CFAP57, GPATCH3, MMEL1, RP5-994D16.12, S1PR1, RP11-201O14.2, RP11-486B10.4, NDE1P2, RP11-446E24.4, RAB42, GEMIN8P4, A3GALT2, TAS1R3, RBP7, CASP9, BSND, MUTYH, AGMAT, PPIEL, RP4-665N4.4, ACTG1P20, HSPE1P10, BEST4,
MORN1, LRRC10, HTR6, GTF2IRD2P1, HSD3BP5, ZNF691, ANKRD13C-DT, ELAVL4, FAM178B, AKNAD1, IARS2P1, FOXO6, GLIS1, L1TD1, RP1-39G22.4, FNDC5, MMP23B, CSMD2, DNAI3, RP4-803A2.2, KRT18P57, PAX4, MOB3C, ZSCAN20, RPL7P8,
RPS15AP6, PPP1R8P1, ATAD3B, TMEM240, NBPF4, ZNF683, RP11-460I13.6, FPGT-TNNI3K, SVBP, SLFNL1, BCL2L15, ANKRD65, TRIM45, EPHX4, RP4-591B8.2, MAP3K6, KCNA2, GPR61, AJAP1, FAAH, IL23R, RP4-641G12.3, DMAP1, MCOLN2, NAP1L4P1,
CTRC, TNFRSF8, IQCC, RPL23AP17, CD300LD, RP11-335E14.1, HCRTR1, GPX7, RP5-1155K23.4, SYTL1, OR6K1P, EFCAB7, TTBK1, AL445183.1, TMEM234, PARS2, MTFR1L, NOC2LP2, KANK4, PAFAH2, TNFRSF4, TMEM61, C1orf50, RP5-1065J22.4, PEX14,
PRSS40A, CCDC28B, TMEM222, PRDX3P2, ZFP69B, TP73, RP11-275F13.3, RP4-633I8.3, OSCP1, CYB561D1, OXCT2P1, KTI12, SHISAL2A, FCN3, DDX11L1, XKR8, CAGE1, ANGPTL7, CROCCP2, FHL3, RP11-4K3__A.3, ZNF736P9Y, TMEM39B, TMCO4, PTPN22,
GAPDHP33, GPN2, HEYL, TMA16P2, CD164L2, SLC2A3P2, SLC2A7, ABCA4, FAM43B, CYP21A1P, RHBG, CLCNKA, RP11-201O14.1, AZIN2, RP11-570L14.1, NANOGP1, RP5-1056L3.3, LCK, ZBTB40, ZBP1, MECR, OLFML3, AP4B1, AMPD2, THAP3

Transcription factor: ZBTB48 (zinc finger and BTB domain containing 48)
